Organism: Danio rerio
Source: FishEnrichr library Anatomy GeneRIF
Set type: genes linked to the term through PubMed papers that mention both

Genes (11):
- apoa1a (apolipoprotein A1a)
- aqp1a.1 (aquaporin 1 (Colton blood group) a, tandem duplicate 1)
- cdx4 (caudal type homeobox 4)
- dnmt1 (DNA methyltransferase 1)
- esrra (estrogen related receptor alpha)
- lepa (leptin a)
- lepb (leptin b)
- lepr (leptin receptor)
- myripb (myosin VIIA and Rab interacting protein b)
- pdx1 (pancreatic and duodenal homeobox 1)
- sox9b (SRY-box transcription factor 9b)

Set: acid secreting cell
